Organism: Sus scrofa
Source: Gene Ontology annotations
Aspect: biological process
Evidence codes: IEA electronic annotation

Genes annotated directly: involved in, IEA (13):
P2RX1 KCNJ11 ENPP1 P2RX6 P2RX3 P2RX7 FBN1 P2RX5 ABCC9 P2RX2 NT5E TRPC3 P2RX4

Further genes annotated to more specific terms (4):
CIB2, P2RY11, P2RY12, TRPM4

GO term: response to ATP
Any process that results in a change in state or activity of a cell or an organism (in terms of movement, secretion, enzyme production, gene expression, etc.) as a result of an ATP (adenosine 5'-triphosphate) stimulus.
Identifier: GO:0033198
Synonyms: response to adenosine 5'-triphosphate; response to adenosine triphosphate
Parent terms: is a response to purine-containing compound; is a response to organophosphorus; is a response to oxygen-containing compound
Child terms with annotated genes: cellular response to ATP (6)
